Gene set: Degos disease
Species: Homo sapiens
Database: Enrichr library Rare Diseases GeneRIF ARCHS4 Predictions
Set type: genes associated with a disease
Resource: https://www.ncbi.nlm.nih.gov/gene/about-generif

Genes (200):
ABCC1 ACTN1 ACTN4 ACTR2 ADAM15 ADGRF4 AKT1 ANAPC2 ANKRD52 ANXA8 ANXA8L1 AP1B1 APH1A ARAP1 ARHGEF18 BCL9L BLTP2 CALR CAPN1 CAPN15 CAPNS1 CCAR2 CCDC71 CDH3 CENPB
CHPF2 CLCA2 CLTB CLUH CNOT12 COL17A1 DCAF15 DHX37 DIAPH1 DNM2 DSC3 DSG3 DSP EHBP1L1 EIF3B EIF4G1 ELF4 EML3 ERF ESYT1 ETF1 EXT2 FAM120A FERMT1 FGFBP1
FLII FLNA FLNB FURIN GAK GALNT2 GANAB GATAD2A GCN1 GIPC1 GJB2 GJB3 GJB5 GNAI2 GPR87 HDAC7 HDLBP HMGXB3 HNRNPL IFFO2 INPPL1 INTS1 IPO7 IRAK1 IRF6
ISY1-RAB43 ITGA3 ITPR3 JUP KCTD11 KDM5C KHNYN KLF16 KLK5 KRT16 KRT17 KRT6A KRT6B KRT75 LAD1 LAMA3 LAMB3 LAMC2 LAMP1 LASP1 LRP10 LRRC59 MAN2B1 MGAT1 MICALL1
MINK1 MMP14 MOGS MSN MTA2 MYBBP1A MYH9 MYO9B MYOF NACC1 NCLN NDST1 NECTIN1 NELFB NIBAN2 NOL6 NOP14 NOP9 P4HB PCNX3 PERP PES1 PHRF1 PIEZO1 PKM
PKP1 PKP3 PLCB3 PLXNB2 PNLIPRP3 PNPLA6 PPP6R1 PRPF19 PRRC2A PTBP1 PTHLH PXN RAB35 RAB5C RARG RPN1 RPS6KA4 S100A11 SACK1G SART1 SBF1 SBNO2 SCAF1 SDC1 SDF4
SEC16A SEC24C SEC61A1 SENP3 SEPTIN9 SERINC2 SERPINB5 SFN SH3BP1 SHC1 SLC16A3 SLC27A4 SLC39A7 SLC4A2 SLC7A1 SMG5 SND1 SRXN1 STAT6 SUN2 SUPT6H SURF4 SZRD1 TAOK2 TATDN2
TBC1D2 TFE3 TGFB1 TGFBR2 TINAGL1 TKT TLN1 TMBIM1 TMEM250 TNS4 TP63 TPD52L2 TRAF7 TRAPPC10 TRIM29 U2AF2 UBE3C UNC93B1 UPF1 VASP VCP WDR1 WDR81 XAB2 ZDHHC5
